Organism: Arabidopsis thaliana
Source: Gene Ontology annotations
Aspect: biological process
Evidence codes: IBA biological aspect of ancestor; IEA electronic annotation

Genes annotated directly (1):
- AT3G09720 (P-loop containing nucleoside triphosphate hydrolases superfamily protein): involved in, IEA; IBA

Genes annotated directly: involved in, IBA (15):
AT1G22270 AT1G69070 AT1G78190 AT3G02080 AT3G10090 AT3G21540 AT3G51270 AT5G03850 AT5G15520 AT5G20160 AT5G41190 AT5G61170 LSM6A LSM6B RPS28

Further genes annotated to more specific terms (36):
- AT1G06720 (P-loop containing nucleoside triphosphate hydrolases superfamily protein)
- AT1G10490 (GNAT acetyltransferase (DUF699))
- AT1G26530 (PIN domain-like family protein)
- AT2G01640 (ribosome biogenesis protein)
- AT2G09990 (Ribosomal protein S5 domain 2-like superfamily protein)
- AT2G37990 (ribosome biogenesis regulatory protein (RRS1) family protein)
- AT2G46230 (PIN domain-like family protein)
- AT3G04230 (Ribosomal protein S5 domain 2-like superfamily protein)
- AT3G06530 (ARM repeat superfamily protein)
- AT3G10530 (Transducin/WD40 repeat-like superfamily protein)
- AT3G11964 (RIBOSOMAL RNA PROCESSING 5)
- AT3G24080 (KRR1 family protein)
- AT3G28230 (something about silencing protein)
- AT3G53890 (Ribosomal protein S21e)
- AT3G57940 (GNAT acetyltransferase (DUF699))
- AT3G60770 (Ribosomal protein S13/S15)
- AT4G28200 (U3 small nucleolar RNA-associated-like protein)
- AT4G30990 (ARM repeat superfamily protein)
- AT5G14050 (Transducin/WD40 repeat-like superfamily protein)
- AT5G18380 (Ribosomal protein S5 domain 2-like superfamily protein)
- AT5G22100 (RNA cyclase family protein)
- AT5G27700 (Ribosomal protein S21e)
- AT5G61330 (rRNA processing protein-like protein)
- EDA7 (embryo sac development arrest 7)
- EMB2271 (Transducin/WD40 repeat-like superfamily protein)
- EMB2762 (CCAAT-binding factor)
- EMB2777 (Sas10/U3 ribonucleoprotein (Utp) family protein)
- FAS4 (RNA helicase family protein)
- NOF1 (U3 small nucleolar RNA-associated protein)
- POP1 (ribonuclease Ps)
- PUM23 (pumilio 23)
- PWP2 (periodic tryptophan protein 2)
- RPS13A (ribosomal protein S13A)
- SVR1 (pseudouridine synthase family protein)
- TOZ (Transducin family protein / WD-40 repeat family protein)
- YAO (Transducin/WD40 repeat-like superfamily protein)

GO term: maturation of SSU-rRNA
Any process involved in the maturation of a precursor Small SubUnit (SSU) ribosomal RNA (rRNA) molecule into a mature SSU-rRNA molecule.
Identifier: GO:0030490
Synonyms: SSU-rRNA maturation
Parent terms: is a rRNA processing; part of ribosomal small subunit biogenesis
Child terms with annotated genes: maturation of SSU-rRNA from tricistronic rRNA transcript (SSU-rRNA, 5.8S rRNA, LSU-rRNA) (33); maturation of SSU-rRNA from tetracistronic rRNA transcript (SSU-rRNA, LSU-rRNA, 4.5S-rRNA, 5S-rRNA) (1); rRNA acetylation involved in maturation of SSU-rRNA (2)
